Fumarase deficiency
Homo sapiens, Harmonizome dataset ClinVar Gene-Phenotype Associations

Fumaric aciduria (FA), an autosomal recessive metabolic disorder, is most often characterized by early onset but non-specific clinical signs: hypotonia, severe psychomotor impairment, convulsions, respiratory distress, feeding difficulties and frequent cerebral malformations, along with a distinctive facies. Some patients present with only moderate intellectual impairment. (Orphanet Rare Disease Ontology, Orphanet_24)

Link: http://www.omim.org/entry/606812
Set type: phenotype
Association: gene-phenotype associations by crowd-sourced curation
Measurement: genetic association by literature curation

Genes (1):
FH
